# GO0001784 phosphotyrosine binding

Organism: Homo sapiens
Source: miEAA, miRWalk GO mature

microRNAs (32):
hsa-miR-132-3p, hsa-miR-320b, hsa-miR-423-3p, hsa-miR-16-5p, hsa-miR-92a-3p, hsa-miR-34b-3p, hsa-miR-141-3p, hsa-miR-204-5p, hsa-miR-103a-3p, hsa-miR-483-5p, hsa-miR-1-3p, hsa-miR-124-3p, hsa-miR-21-5p, hsa-miR-30a-5p, hsa-miR-30b-5p, hsa-miR-100-5p, hsa-miR-26b-5p, hsa-miR-17-5p, hsa-miR-92b-3p, hsa-miR-200b-3p, hsa-miR-200c-3p, hsa-miR-433-3p, hsa-let-7c-5p, hsa-miR-7-5p, hsa-miR-200a-3p,
hsa-miR-429, hsa-miR-93-5p, hsa-miR-34c-5p, hsa-miR-34a-5p, hsa-miR-378a-3p, hsa-miR-615-3p, hsa-miR-9-5p
